GO term: membrane protein proteolysis
Species: Arabidopsis thaliana
Database: Gene Ontology annotations
Description: The proteolytic cleavage of a transmembrane protein leading to the release of its intracellular or ecto-domains.
Identifier: GO:0033619
Parent terms: is a proteolysis
Child terms with annotated genes: membrane protein ectodomain proteolysis (2); membrane protein intracellular domain proteolysis (1)
Aspect: biological process
Evidence codes: IBA biological aspect of ancestor; IDA direct assay

Genes annotated directly (1):
- NTL8 (NTM1-like 8): involved in, IDA PMID:17410378; IDA PMID:18363782; IDA PMID:19704545

Genes annotated directly: involved in, IBA (6):
- SPPL4 (SIGNAL PEPTIDE PEPTIDASE-LIKE 4)
- SPPL1 (SIGNAL PEPTIDE PEPTIDASE-LIKE 1)
- SPPL3 (SIGNAL PEPTIDE PEPTIDASE-LIKE 3)
- SPPL5 (SIGNAL PEPTIDE PEPTIDASE-LIKE 5)
- SPP
- SPPL2 (SIGNAL PEPTIDE PEPTIDASE-LIKE 2)

Further genes annotated to more specific terms (3):
AT4G20310, PS1, PS2
